Set: btn3a2
Species: Homo sapiens
Database: Harmonizome dataset GeneRIF Biological Term Annotations
Description: butyrophilin, subfamily 3, member A2. This gene encodes a member of the immunoglobulin superfamily, which resides in the juxta-telomeric region of the major histocompatability class 1 locus and is clustered with the other family members on chromosome 6. The encoded protein may be involved in the adaptive immune response. Alternatively spliced transcript variants encoding different isoforms have been found for this gene. [provided by RefSeq, Jun 2013] (NCBI Entrez Gene Database, 11118)
Set type: biological term
Association: gene-biological term associations from literature-supported statements describing functions of genes
Measurement: association by literature curation

Genes (2):
BTN3A2, PRSS16
